Kinase: BMPR2 (bone morphogenetic protein receptor type 2)
Species: Homo sapiens
Database: KEA3, Cheng.PPI library
Content: binding partners compiled by Cheng and colleagues

Interacting proteins (49):
C4BPA, LMX1A, BMPR1A, BMP7, MAPK8, NBEA, TGFBR1, CES1, MOS, BMP6, OC90, ACTR8, MAP3K8, MERTK, SULT1E1, TWF1, TUBB, BMP2, LSP1, DYNLT1, PRKG1, LIMK1, CES3, CRYAB, GDF5,
GDF6, TOPBP1, PMPCA, FST, GCGR, TSR1, GDF9, PDZRN3, CTBP1, FOXL1, LSM10, BMPR1B, FHL2, FRS3, ACVR1B, NOP56, PRKCB, XIAP, BMP4, TRIB3, ARSA, RABGGTA, TUBB4A, HNRNPR
